Organism: Homo sapiens
Source: Harmonizome dataset DisGeNET Gene-Disease Associations
Set type: disease
Association: gene-disease associations curated from genetic association studies
Measurement: genetic association by data aggregation from genome-wide association and other genetic association studies

Genes (14):
- ATM (ATM serine/threonine kinase)
- BCL2 (BCL2 apoptosis regulator)
- BCR (BCR activator of RhoGEF and GTPase)
- CDKN1B (cyclin dependent kinase inhibitor 1B)
- CDKN2A (cyclin dependent kinase inhibitor 2A)
- CIB1 (calcium and integrin binding 1)
- IFNA1 (interferon alpha 1)
- IFNA13 (interferon alpha 13)
- MLH1 (mutL homolog 1)
- MYC (MYC proto-oncogene, bHLH transcription factor)
- NRAS (NRAS proto-oncogene, GTPase)
- PDLIM7 (PDZ and LIM domain 7)
- RTEL1 (regulator of telomere elongation helicase 1)
- TP53 (tumor protein p53)

Gene list: Adult Immunoblastic Lymphoma
Link: https://www.disgenet.org/browser/0/1/0/C0278763
